Organism: Homo sapiens
Source: DSigDB
Evidence: PubChem bioassay activity

Targets (2):
- DRD1 (dopamine receptor D1): Potency 0.0052 uM; Potency 0.0891 uM
- EHMT2 (euchromatic histone lysine methyltransferase 2): Potency 23.7781 uM

Compound: Skf-83959
